Organism: Sus scrofa
Source: singleCellBase
Tissue: Skeletal muscle

Markers, PMID 32331484 (17):
ACTA1, CBPalpha, CD44, CD82, EBPalpha, FABP4, GFAP, ITGB1, MRC1, NCAM1, PAX7, PDGERbeta, PECAM1, PPARgamma, PTPRC, TNNT1, TPM1

Cell type: Muscle cells, Skeletal muscle
Papers: Association Analysis of Single-Cell RNA Sequencing and Proteomics Reveals a Vital Role of Ca 2+ Signaling in the Determination of Skeletal Muscle Development Potential
